Organism: Xenopus laevis
Source: Alliance of Genome Resources disease annotations
Evidence codes: IEA electronic annotation

Associated genes (2):
- ddx3x.S (DEAD-box helicase 3 X-linked S homeolog): implicated via orthology, IEA based on DDX3X (Hsa)
- ddx3x.L (DEAD-box helicase 3 X-linked L homeolog): implicated via orthology, IEA based on DDX3X (Hsa)

Disease: syndromic X-linked intellectual developmental disorder, Snijders Blok type
A syndromic X-linked intellectual disability characterized by mildly to severely impaired intellectual development with variable other features including brain abnormalities, microcephaly, hypotonia, movement disorder and/or spasticity, ventricular enlargement, hypoplasia, and behavioral problems that has material basis in heterozygous or hemizygous mutation in the DDX3X gene on Xp11. It occurs predominantly in females.
Identifier: DOID:0070777
Synonyms: DDX3X-RELATED CONDITION; DDX3X-RELATED DISORDERS; DDX3X-RELATED NEURODEVELOPMENTAL DISORDER; DDX3X-RELATED X-LINKED INTELLECTUAL DISABILITY; INTELLECTUAL DEVELOPMENTAL DISORDER, X-LINKED, SYNDROMIC, SNIJDERS BLOK TYPE; INTELLECTUAL DISABILITY, X-LINKED 102
Parent terms: is a syndromic X-linked intellectual disability
